# formation of translation preinitiation complex

Organism: Homo sapiens
Source: miEAA, miRPathDB GO Biological process mature

microRNAs (1):
- hsa-miR-26a-5p
